Osteoporosis, Childhood- or Juvenile-Onset, with Developmental Delay
Homo sapiens, Rat Genome Database disease ontology annotations

Characterized by evidence of osteopenia or osteoporosis, with recurrent fractures following minor trauma in some patients. Developmental delay is variable. Caused by heterozygous mutation in the COPB2 gene on chromosome 3q23.

Identifier: DOID:9001870
Synonyms: OPDD
Parent terms: is a osteoporosis; is a Developmental Disabilities
Evidence codes: IAGP association of genotype and phenotype

Genes annotated directly (1):
- COPB2 (coat protein complex I subunit beta 2): IAGP from ClinVar; IAGP from OMIM; IAGP from ClinVar PMID:25741868
